GO term: dihydronicotinamide riboside quinone reductase activity
Species: Canis lupus familiaris
Database: Gene Ontology annotations
Description: Catalysis of the reaction: 1-(beta-D-ribofuranosyl)-1,4-dihydronicotinamide + a quinone = 1-(beta-D-ribofuranosyl)nicotinamide + a hydroquinone.
Identifier: GO:0001512
Synonyms: ribosyldihydronicotinamide dehydrogenase (quinone) activity
Parent terms: is a oxidoreductase activity, acting on diphenols and related substances as donors
Aspect: molecular function
Evidence codes: IEA electronic annotation

Genes annotated directly (1):
- NQO2 (N-ribosyldihydronicotinamide:quinone dehydrogenase 2): enables, IEA
